Organism: Homo sapiens
Source: miEAA, GO Annotations indirect mature

microRNAs (70):
- hsa-miR-302a-3p
- hsa-miR-3609
- hsa-miR-302b-3p
- hsa-miR-376c-3p
- hsa-miR-651-3p
- hsa-miR-620
- hsa-miR-93-5p
- hsa-miR-519c-3p
- hsa-miR-520b-3p
- hsa-miR-106a-5p
- hsa-miR-302e
- hsa-miR-5684
- hsa-miR-148b-5p
- hsa-miR-577
- hsa-miR-373-3p
- hsa-miR-142-5p
- hsa-miR-302c-3p
- hsa-miR-1909-3p
- hsa-miR-6874-3p
- hsa-miR-20a-5p
- hsa-miR-7161-5p
- hsa-miR-4277
- hsa-miR-3613-3p
- hsa-miR-584-3p
- hsa-miR-526b-3p
- hsa-miR-6722-3p
- hsa-miR-548ah-5p
- hsa-miR-519a-3p
- hsa-miR-4782-5p
- hsa-miR-302d-3p
- hsa-miR-520c-3p
- hsa-miR-520f-3p
- hsa-miR-218-5p
- hsa-miR-1270
- hsa-miR-4796-3p
- hsa-miR-1299
- hsa-miR-548u
- hsa-miR-17-5p
- hsa-miR-6835-3p
- hsa-miR-5700
- hsa-miR-520e-3p
- hsa-miR-6508-5p
- hsa-miR-520d-3p
- hsa-miR-5590-3p
- hsa-miR-550b-3p
- hsa-miR-106b-5p
- hsa-miR-421
- hsa-miR-4496
- hsa-miR-6881-5p
- hsa-miR-372-3p
- hsa-miR-519d-3p
- hsa-miR-196a-5p
- hsa-miR-6511a-5p
- hsa-miR-93-3p
- hsa-miR-20b-5p
- hsa-miR-520a-3p
- hsa-miR-4683
- hsa-miR-519b-3p
- hsa-miR-153-3p
- hsa-miR-330-3p
- hsa-miR-8067
- hsa-miR-5093
- hsa-miR-1251-5p
- hsa-miR-516b-5p
- hsa-miR-5689
- hsa-miR-1827
- hsa-miR-149-5p
- hsa-miR-5706
- hsa-miR-1910-3p
- hsa-miR-23b-3p

microRNA set: small ncRNA-mediated heterochromatin formation (GO:0031048)
